# intercellular bridge organization

Organism: Gallus gallus
Source: Gene Ontology annotations
Aspect: biological process
Evidence codes: IBA biological aspect of ancestor; IEA electronic annotation

A process that is carried out at the cellular level which results in the assembly, arrangement of constituent parts, or disassembly of the intracellular bridge. An intracellular bridge is a direct link between the cytoplasms of sister cells that allows cells to communicate with one another.

Genes annotated directly (1):
- TEX14 (testis expressed 14, intercellular bridge forming factor): involved in, IEA; IBA

Identifier: GO:0043063
Synonyms: intercellular bridge organisation
Parent terms: is a extracellular structure organization
